primary prostatic bud elongation
Rattus norvegicus, Gene Ontology annotations

The increase in size of the prostatic bud as it forms.

Identifier: GO:0060516
Synonyms: prostate bud elongation involved in prostate morphogenesis
Parent terms: is a branch elongation of an epithelium; is a prostate gland morphogenetic growth; is a prostate gland epithelium morphogenesis
Child terms with annotated genes: epithelial cell proliferation involved in prostatic bud elongation (1)
Aspect: biological process
Evidence codes: ISO sequence orthology

Genes annotated directly (1):
- Shh (sonic hedgehog signaling molecule): acts upstream of or within, ISO

Further genes annotated to more specific terms (1):
Sox9
